Organism: Saccharomyces cerevisiae S288C
Source: Alliance of Genome Resources disease annotations
Evidence codes: IEA electronic annotation

Associated genes (26):
- CTS2 (putative chitinase): marker via orthology, IEA based on CHI3L1 (Hsa)
- MET12 (methylenetetrahydrofolate reductase (NAD(P)H) MET12): implicated via orthology, IEA based on MTHFR (Hsa)
- GTT2 (glutathione transferase GTT2): implicated via orthology, IEA based on GSTT1 (Hsa)
- NSR1 (Nsr1p): implicated via orthology, IEA based on Hnrnpa2b1 (Rno)
- HRD1 (E3 ubiquitin-protein ligase HRD1): implicated via orthology, IEA based on SYVN1 (Hsa)
- SSC1 (Hsp70 family ATPase SSC1): marker via orthology, IEA based on HSPA9 (Hsa)
- NOP13 (Nop13p): implicated via orthology, IEA based on Hnrnpa2b1 (Rno)
- PTP1 (tyrosine protein phosphatase PTP1): implicated via orthology, IEA based on PTPN22 (Hsa)
- HAM1 (nucleoside triphosphate pyrophosphohydrolase HAM1): implicated via orthology, IEA based on ITPA (Hsa)
- SMF2 (divalent metal ion transporter SMF2): implicated via orthology, IEA based on SLC11A1 (Hsa)
- HSC82 (Hsp90 family chaperone HSC82): marker via orthology, IEA based on HSP90AA1 (Hsa), Hsp90aa1 (Rno)
- SSE2 (adenyl-nucleotide exchange factor SSE2): marker via orthology, IEA based on HSPA4 (Hsa)
- ECO1 (Eco1p): marker via orthology, IEA based on ESCO2 (Hsa)
- GCN5 (histone acetyltransferase GCN5): marker via orthology, IEA based on KAT2B (Hsa)
- HSP60 (chaperone ATPase HSP60): marker via orthology, IEA based on HSPD1 (Hsa)
- ECM10 (Hsp70 family ATPase ECM10): marker via orthology, IEA based on HSPA9 (Hsa)
- SMF1 (divalent metal ion transporter SMF1): implicated via orthology, IEA based on SLC11A1 (Hsa)
- SMF3 (putative divalent metal ion transporter SMF3): implicated via orthology, IEA based on SLC11A1 (Hsa)
- CTH1 (putative mRNA-binding protein CTH1): implicated via orthology, IEA based on Zfp36 (Mmu)
- BEM1 (phosphatidylinositol-3-phosphate-binding protein BEM1): implicated via orthology, IEA based on NCF4 (Hsa)
- SSE1 (adenyl-nucleotide exchange factor SSE1): marker via orthology, IEA based on HSPA4 (Hsa)
- MET13 (methylenetetrahydrofolate reductase (NAD(P)H) MET13): implicated via orthology, IEA based on MTHFR (Hsa)
- CDC21 (thymidylate synthase): implicated via orthology, IEA based on TYMS (Hsa)
- KAR2 (Hsp70 family ATPase KAR2): marker via orthology, IEA based on HSPA5 (Hsa)
- HSP82 (Hsp90 family chaperone HSP82): marker via orthology, IEA based on HSP90AA1 (Hsa), Hsp90aa1 (Rno)
- TIS11 (Tis11p): implicated via orthology, IEA based on Zfp36 (Mmu)

Further genes annotated to more specific terms (3):
- YPR003C (uncharacterized protein)
- HMX1 (Hmx1p)
- BCK1 (mitogen-activated protein kinase kinase kinase BCK1)

Disease: rheumatoid arthritis
An arthritis that is an autoimmune disease which attacks healthy cells and tissue located in joint.
Identifier: DOID:7148
Synonyms: atrophic arthritis; RA; rheumatic arthritis or polyarthritis
Parent terms: is a rheumatic disease; is a primary immunodeficiency disease; is a arthritis
Child terms with annotated genes: Sjogren's syndrome (3); systemic juvenile rheumatoid arthritis (7)
